# Top 500 up genes for SARS-CoV-2 infection in Rhesus macaques at Group 1 dose in PBMCs at 7 DPI from GSE156701

Organism: Homo sapiens
Source: Enrichr library COVID-19 Related Gene Sets 2021
Set type: gene sets from coronavirus studies: infection signatures, host interactors and screen hits
Resource: https://maayanlab.cloud/covid19/

Genes (469):
MMP8, KLRC1, GBP1, RNASE4, RPL41, RPL7, BST1, PC, IL12RB2, DCAF12, KLF1, STK16, EHBP1L1, DSC3, GZMA, RANBP10, IFRD2, TAF6, SLC7A5, MS4A6E, HAS1, XK, APOBEC3A, TMEM245, GLRX5,
TMPRSS9, CA4, TFRC, PTGR1, PPIF, GYS1, FTL, MAPK12, TMEM106C, HERC6, HMGB2, HAGH, RIOK3, SMOX, PPY, FGB, RPS7, S100A8, DEFA3, PREP, CDKN2C, NCAPD2, DENND1C, DEFB1, NSMCE1,
NXNL2, WBP2, ZNF596, SERINC3, STARD3NL, MCM5, SUMO1, PHOSPHO1, R3HDM4, UQCRC2, FLYWCH2, CDC20, ORM1, MYZAP, TSTD2, PSMC3, CTDSPL, HSPA5, SSRP1, OLR1, CDKN2D, BLVRB, MRPL53, SMC2, KANK2,
CRISP3, CD99L2, S100A16, NHSL1, SRP14, STRADB, CA2, CYP27A1, ISCA1, BEND7, RSPH9, PSMC5, GTSE1, CHAF1A, GUK1, RPS3A, MOAP1, WDR45, BRCA2, MCM2, RNF10, SLC29A1, HAUS4, COG7, GALK1,
MTHFD1, PLAC8, JOSD2, CMAS, FAM216A, AP2M1, E2F7, PSMD9, LYRM9, ANKRD40, MR1, FKBP3, GID8, TRIM2, CTNNAL1, SPTA1, RRM1, CTLA4, FEN1, NEDD4L, FOXO4, NIPSNAP3A, ELANE, ZNF622, ANP32E,
AZU1, RCL1, DBI, TCF19, PHF19, MAP2K3, DPP3, ERH, ALAD, TRIM58, MIMS2, FBXO4, DNMT1, TMEM9B, DNASE2, CTSC, DLD, TNS1, DDX59, TMSB15B, HBM, NOL6, MRPS11, BLOC1S1, CCHCR1,
MPST, LTF, ERLN, VNN1, ASCC2, NDUFB2, TK1, ASB1, GLB1L, TMOD1, NEIL2, SLC16A1, PSME4, ELMO3, PSMD4, PCMT1, TARS2, BAX, AIFM1, HEBP1, PROSER1, CCDC88C, MRPL13, SLC25A37, STOM,
CCNB2, FOXM1, BCL2L1, ZNF554, E2F8, DTL, PTPMT1, CTSG, GPX1, BPGM, CRAT, HK1, MYOF, MAF1, DDB1, IQCE, NCAPG, PKM, PPM1A, KIF11, CHIT1, PSMA2, ZNRF1, FIS1, ABCB10,
CMPK2, COX17, EPB42, CENPW, NUDT1, WNK1, FBXW2, RRM2, PPP2R5B, SLC43A1, SLC14A1, STX2, PNPLA2, FBXO9, MND1, TPX2, CDKN3, TFR2, MKI67, DNAJC11, MT1E, TXNDC9, SELENBP1, MPO, THY1,
NOC4L, TRIM39, CXCL10, HDAC11, BSCL2, SLC4A1, HP, HYAL3, PPIA, MYO1D, GALK2, LARP1, UROS, GMPR, TPM1, HSDL2, PM20D1, TTF2, ARMCX6, POLR2K, SMAP1, MCM6, PTS, MPP1, FECH,
NAP1L5, BPHL, CCS, CEP55, PITRM1, PRDX2, POLA1, CCDC134, RPAP1, IFIT1, MCM3, ATOSB, TNNT2, MYL4, OLFM4, TUBA4A, IL15, NDUFB3, BSG, PSEN2, FOXO3, BPI, ZNF628, GZMK, CLU,
NENF, ST6GALNAC4, UROD, SMIM5, RPS17, DCLRE1B, CENPV, DAB2, SDC3, PCOLCE2, PLK1, KDELR3, SYNJ2BP-COX16, PHKA1, GRAP2, SVOPL, GPR146, KCTD20, ACTN1, NKIRAS2, AURKA, CTNNBL1, NCAPG2, KHDRBS3, RAD51,
E2F2, EPB41, DUT, NOSIP, KNSTRN, EPS8, TSSK3, KLRC3, NDUFS4, TMEM63C, MRAS, BABAM1, TUBB4B, RPS15A, PAQR7, COPB2, RNPEP, TCTN2, IFI27, IL21R, AMFR, GPNMB, UBXN6, SNRPE, CLSPN,
ASPM, F8A1, SPN, VPS33A, NFIX, GZMB, SNX6, DAP, AVPR2, SLC1A5, LEO1, IGLL1, PLA2G15, MYL6, ZFAND2B, APOBEC3H, SLC2A5, CHD4, PRDX6, ENOX2, PRG3, NECAP2, BMP4, GTF2E1, UBAC1,
BACE2, SH2D1A, TGM2, MSRB2, PSMF1, CCNA2, ACAD9, RMND5A, TMEM176B, GCLC, CHST10, ARMCX1, CTSB, TST, RBM6, AMDHD2, CCNDBP1, SIRT5, GFRA3, ETFB, BIRC5, AAGAB, MKRN1, MRPL47, CKAP5,
NCOA4, EVI2A, CD55, PRR12, INHBA, EXOC7, TPGS1, CDC42EP1, CCDC15, ABCF1, HIRIP3, UBE2O, TNFRSF11A, ISG15, BSDC1, PIP4K2A, HIPK1, DEPDC1B, OASL, KIF23, UBB, WDR73, GPX4, MMP28, DDB2,
EXOSC7, GDPGP1, C1QTNF6, CDCA7, TOP2A, ICA1, CTPS2, PARVB, SERPINB6, GNG3, NLK, ZER1, GRINA, RNF123, SLC25A39, VAMP5, ZMAT2, HBQ1, GSTO2, LY6G6D, ENO1, RPL9, GUCD1, WIPI1, STT3A,
TUBB2B, FXN, PAQR9, MCM7, LGALS3BP, ANKRD9, DEFA1, CCT7, SCIN, ABHD4, CLPX, SPTB, ATPAF2, PTX3, MARK3, TMEM213, KIF15, FN3K, HBB, MCM4, SPSB2, MRPS23, TESC, ALDH1L1, HMBS,
ATAD2, PALLD, WDR81, CCNF, RPS20, NOP2, RPP40, RAB13, FPGS, INA, SRXN1, PRG2, SARS2, RDH11, TCN1, RIPK3, SNCA, PRTN3, SPAG5

Study: GSE156701
